primary ciliary dyskinesia 38
Mus musculus, Alliance of Genome Resources disease annotations

A primary ciliary dyskinesia characterized by significant loss of both the inner and outer dynein arms, chronic airway disease, recurrent sinopulmonary infections, and laterality defects in about half of patients that has material basis in homozygous or compound heterozygous mutation in the CFAP300 gene on chromosome 11q22.1.

Identifier: DOID:0111852
Synonyms: CFAP300-RELATED CONDITION; CILD38; primary ciliary dyskinesia 38 with or without situs inversus
Parent terms: is a autosomal recessive disease; is a primary ciliary dyskinesia
Evidence codes: IEA electronic annotation

Associated genes (1):
- Cfap300 (cilia and flagella associated protein 300): implicated via orthology, IEA based on CFAP300 (Hsa)
